# Monosomy

Organism: Homo sapiens
Source: Harmonizome dataset DisGeNET Gene-Disease Associations
Set type: disease
Association: gene-disease associations curated from genetic association studies
Measurement: genetic association by data aggregation from genome-wide association and other genetic association studies

one chromosome missing from an otherwise diploid chromosome set (Mammalian Phenotype Ontology, MP_0004026)

Genes (27):
PDGFB, MTTP, MAF, BCL2, ERG, SRSF2, CD55, ERBB2, ESD, SEMA5A, KRAS, SOX11, IGH, GPRC5D, ZAP70, SAMD9L, NRAS, ANPEP, CTNND2, CD69, SHANK3, CTNNA3, NF2, CD27, SMARCB1,
PDGFRB, ABL1

Link: https://www.disgenet.org/browser/0/1/0/C0795878
